Structure: stomach greater curvature
Species: Mus musculus
Database: Alliance of Genome Resources curated wild-type expression
Identifier: EMAPA:37753
Parent terms: is a stomach region
Aspect: anatomical structure

Genes expressed here (2):
- Pgc (progastricsin (pepsinogen C)): (TS28, immunohistochemistry) PMID:34391772; (TS28, knock-in reporter) PMID:34391772
- Cblif (cobalamin binding intrinsic factor): (TS28, immunohistochemistry) PMID:34391772
